GO term: superoxide dismutase activity
Species: Candida dubliniensis CD36
Database: Gene Ontology annotations
Description: Catalysis of the reaction: 2 superoxide + 2 H+ = O2 + H2O2.
Identifier: GO:0004784
Synonyms: superoxide:superoxide oxidoreductase activity
Parent terms: is a antioxidant activity; is a oxidoreductase activity, acting on superoxide radicals as acceptor
Aspect: molecular function
Evidence codes: IEA electronic annotation

Genes annotated directly (3):
- CD36_54160 (mitochondrial 37S ribosomal protein mS42): enables, IEA
- CD36_81730 (mitochondrial 37S ribosomal protein mS43): enables, IEA
- SOD3 (Sod3p): enables, IEA
